Cell type: Macrophage, Esophagus, Esophageal Cancer
Species: Homo sapiens
Database: CellMarker 2.0
Cell Ontology: CL:0000235
Papers: Prognostic value of macrophage polarization markers in epithelial neoplasms and melanoma. A systematic review and meta-analysis. Modern pathology : an official journal of the United States and Canadian Academy 2020 (PMID 32291396) | A pan-cancer single-cell transcriptional atlas of tumor infiltrating myeloid cells. Cell 2021 (PMID 33545035)
Tissue: Esophagus
Condition: Esophageal Cancer

Marker genes (4):
- CD163 (CD163 molecule): experiment (PMID 33545035)
- ITGAX (integrin subunit alpha X): experiment (PMID 32291396)
- MARCO (macrophage receptor with collagenous structure): experiment (PMID 32291396)
- SIGLEC1 (sialic acid binding Ig like lectin 1): reported as CD169; experiment (PMID 32291396)
